Muscarinic acetylcholine receptor (CHRM)
Therapeutic Target Database, successful target

Function: The muscarinic acetylcholine receptor mediates various cellular responses, including inhibition of adenylate cyclase, breakdown of phosphoinositides and modulation of potassium channels through theaction of G proteins. Primary transducing effect is Pi turnover.

Drugs by highest clinical status
Approved: Incruse Ellipta (antagonist); Scopolamine; Revefenacin (antagonist); Acetylcholine (agonist); Oxybutynin hydrochloride (modulator); Isopropamide iodide (modulator); Tiotropium (antagonist); Clidinium (antagonist); Darifenacin (antagonist); Methylscopolamine (antagonist)
Phase 3: SUN-101 (inhibitor); THVD-201 (agonist)
Phase 2: QAX-028 (antagonist); AZD-9164 (antagonist); AZD-8683 (antagonist); EP-101 (antagonist); APD-515 (agonist); SMP-986 (antagonist); AZD-2115 (agonist)
Phase 1: PUR0200 (modulator)
Discontinued in Preregistration: Telenzepine (antagonist)
Discontinued in Phase 3: Milameline (modulator)
Discontinued in Phase 2: Terflavoxate (modulator)
Terminated: A-72055 (modulator); U-80816 (modulator)
Investigative: [3H]pirenzepine (antagonist); [3H]dimethyl-W84 (modulator (allosteric modulator)); ML375 (modulator (allosteric modulator)); VU0010010 (modulator (allosteric modulator)); LY2033298 (modulator (allosteric modulator)); C7/3-phth (modulator (allosteric modulator)); DS-AH-14 (modulator); THRX160209 (antagonist); [11C]butylthio-TZTP (agonist); Duo3 (modulator (allosteric modulator)); LY593093 (agonist); LY2119620 (modulator (allosteric modulator)); iperoxo (agonist); Cy3B-telenzepine (antagonist); Alexa-488-telenzepine (antagonist); VU0152100 (modulator (allosteric modulator)); levetimide (antagonist); VU0029767 (modulator (allosteric modulator)); [11C]xanomeline (agonist); BODIPY-pirenzepine (antagonist); [18F](R,R)-quinuclidinyl-4-fluoromethyl-benzilate (antagonist); VU0090157 (modulator (allosteric modulator)); W-84 (modulator (allosteric modulator)); RBx-343E48F0 (modulator); [3H]4NMPB (antagonist); [18F]FP-TZTP (agonist); ML169 (modulator (allosteric modulator)); VU0152099 (modulator (allosteric modulator)); benzoquinazolinone 12 (modulator (allosteric modulator)); KT 5823 (modulator (allosteric modulator)); ML380 (modulator (allosteric modulator)); WDuo3 (modulator (allosteric modulator)); silahexocyclium (antagonist); ML381 (antagonist); McN-A-343 (agonist); WIN 62,577 (modulator (allosteric modulator)); NNC 11-1314 (agonist); VU0255035 (antagonist); [3H]QNB (antagonist); lithocholylcholine (antagonist); UH-AH 37 (antagonist); WIN 51,708 (modulator (allosteric modulator)); thiochrome (modulator (allosteric modulator)); NNC 11-1585 (agonist); tripitramine (antagonist); hexahydrosiladifenidol (antagonist); Go7874 (modulator (allosteric modulator)); N-chloromethyl-brucine (modulator (allosteric modulator)); N-benzyl brucine (modulator (allosteric modulator)); NNC 11-1607 (agonist); [3H]oxotremorine-M (agonist); brucine (modulator (allosteric modulator)); guanylpirenzepine (antagonist); arecaidine propargyl ester (agonist); p-F-HHSiD (antagonist); furtrethonium (agonist); vinburnine (modulator (allosteric modulator)); pentylthio-TZTP (agonist); hexahydrodifenidol (antagonist); methylfurmethide (agonist)
Investigative: AF-DX-384 (antagonist)
